Gene set: CCDC71
Species: Homo sapiens
Database: Enrichr library Enrichr Submissions TF-Gene Coocurrence
Set type: genes that most often occur with a transcription factor in gene lists submitted by users
Resource: http://amp.pharm.mssm.edu/Enrichr

Genes (299):
ACAP3, AGPAT2, AHRR, AMT, APEH, ARFRP1, ARHGEF2, ARIH2, ARPC1B, ATAD3A, ATF4, ATG4D, ATP5F1D, ATRIP, ATXN2L, AURKB, B3GALT6, B3GNT2, B4GALT7, BACH2, BAD, BCL9L, BHLHE40, BLM, BRAT1,
BSG, BSN, BTG2, C2CD2L, CAVIN1, CBX7, CCDC124, CCDC51, CCDC85B, CCDC86, CCL2, CDC25A, CDC37, CDH1, CDKN1A, CDKN1B, CEBPA, CEBPB, CELSR1, CELSR3, CFL1, CIRBP, CITED2, COX4I1, CPTP,
CSTB, CTDSP1, CTDSP2, CTSD, CTSZ, CYRIB, DAG1, DALRD3, DBN1, DBP, DDIT4, DDOST, DDR2, DEDD, DHX8, DNAJC4, DNMT1, DNPEP, DPYSL2, DUSP5, EEF1A2, EFNA2, EGFL7, EGR1, EGR2,
EIF3G, EIF6, EPRS1, ERBB2, ERRFI1, ESRRA, F11R, FADS1, FAM43A, FANCA, FASN, FDX2, FEM1C, FKBP2, FLNB, FOS, FOSL2, FOXO1, FSCN1, FTH1, FURIN, GDF15, GMPPB, GNB2, GPR137,
GPSM1, GPX1, GRK6, GRN, GRWD1, H1-2, H2AX, HDAC7, HELZ2, HHAT, HMBS, HOOK1, HOOK2, HPS6, HYAL1, HYAL2, HYOU1, ICAM1, ID1, ID3, IFIH1, IFNGR2, IL15RA, IL6ST, IMPDH2,
INKA1, INTS5, IP6K1, IP6K2, IRF1, IRF2BP1, ITM2C, JDP2, JUN, JUNB, KEAP1, KIF11, KLHDC8B, KRI1, LAMB2, LFNG, LIME1, LITAF, LMAN2, LMNA, LNPEP, LRIG1, MAP4, MED16, MIDN,
MLF2, MRPL23, MRPL4, MRPL41, MRPS12, MRPS7, MRTFA, MST1, MUS81, MXD3, MYC, NAGLU, NAPSA, NCKIPSD, NCOA3, NCOA5, NDUFAF1, NDUFAF3, NFIL3, NFKBIL1, NICN1, NIT1, NME6, NOL4L, NOTCH1,
NPPC, NSD1, NUDT22, NUPR1, OSER1, P4HTM, PCIF1, PCNX3, PDGFB, PDLIM7, PDPK1, PEX10, PFKFB3, PFKFB4, PFKL, PHGDH, PHLDB1, PIGU, PKN1, PLAU, PLK1, PLXNB1, POLR1B, POLR1G, POLR2E,
PPAN, PPDPF, PPIF, PPP1R10, PPP1R14B, PPP1R15A, PRDX5, PRKAR2A, PRKCD, PRKCSH, PRNP, PRPF19, PRR14, PRXL2A, PSMB8, PSMD3, PTGER4, PTP4A3, PTPN1, PXDN, QRICH1, RAB5C, RABEP2, RARA, RAVER1,
RGS14, RHOA, RHOB, RNF123, RNPEPL1, RPAP1, RPL18, RPL3, RPS19BP1, RPS25, RPS6KA2, RPS6KA4, S100A10, S100A11, SBK1, SEC16A, SEPHS2, SGF29, SHISA5, SIPA1, SLC1A5, SLC25A20, SLC26A6, SMAD3, SMAD7,
SMIM29, SNN, SOCS1, SOX4, SPHK2, SPRED2, SRCAP, STAT1, STIP1, STK11, STMN3, SYNGR1, TAB1, TCTA, TMA7, TMED9, TMEM109, TMEM115, TMEM132A, TRAF3, TRAIP, TREX1, TRIB1, TRMT112, TSC22D4,
TSKU, TSPAN14, TTYH3, TUBA1A, TUBB4B, TXNIP, TYK2, UBA7, UCKL1, UQCRC1, USF1, USP19, USP4, VEGFB, VSIG2, WDR18, WDR6, WDR81, WSB1, ZCCHC24, ZFP36L1, ZMIZ1, ZNF512B, ZSWIM8
